Organism: Canis lupus familiaris
Source: Gene Ontology annotations
Aspect: biological process
Evidence codes: IEA electronic annotation

Genes annotated directly: involved in, IEA (4):
SEZ6 AKAP12 SEZ6L SEZ6L2

Further genes annotated to more specific terms (2):
DGKQ, EGFR

GO term: regulation of protein kinase C signaling
Any process that modulates the frequency, rate, or extent of a series of reactions, mediated by the intracellular serine/threonine kinase protein kinase C, which occurs as a result of a single trigger reaction or compound.
Identifier: GO:0090036
Parent terms: is a regulation of intracellular signal transduction
Regulates: regulates protein kinase C signaling
Child terms with annotated genes: positive regulation of protein kinase C signaling (2)
